# regulation of antimicrobial peptide production

Organism: Drosophila melanogaster
Source: Gene Ontology annotations
Aspect: biological process
Evidence codes: IMP mutant phenotype

Any process that modulates the frequency, rate, or extent of antimicrobial peptide production.

Genes annotated directly (1):
- Vps15 (Vacuolar protein sorting 15): involved in, IMP PMID:17166233

Further genes annotated to more specific terms (78):
ac, Aos1, Arf1, asrij, asRNA:CR11538, cact, cad, casp, CG4325, Cul1, dgrn, Diap2, Dif, dl, DMAP1, dnr1, Doa, Dredd, Dro, Fadd, Gbp1, Gprk2, grass, Herc4, IKKbeta,
imd, kay, key, lola, lwr, MED25, mir-964, mir-981, mir-9a, mop, Myd88, Ntf-2, nub, Parp1, PGRP-LB, PGRP-LC, PGRP-SA, PGRP-SC1a, PGRP-SC1b, PGRP-SC2, Pitslre, Pli, pll, pnr, psh,
Ptip, puf, Rel, scny, senju, SkpA, slmb, smog, SPE, sphe, Spn42Dd, Spt6, spz, spz5, Sting, Sumo, Tab2, Tak1, Tehao, Tl, Toll-7, tub, Uba2, ush, Usp2,
velo, vvl, wisp

Identifier: GO:0002784
Parent terms: is a regulation of production of molecular mediator of immune response; is a regulation of antimicrobial humoral response
Regulates: regulates antimicrobial peptide production
Child terms with annotated genes: positive regulation of antimicrobial peptide production (57); negative regulation of antimicrobial peptide production (19); regulation of antibacterial peptide production (42); regulation of antifungal peptide production (12); regulation of antimicrobial peptide biosynthetic process (45)
